Organism: Rattus norvegicus
Source: Rat Genome Database disease ontology annotations
Evidence codes: ISO sequence orthology

Genes annotated directly (1):
- Atp11a (ATPase phospholipid transporting 11A): ISO from ClinVar PMID:25741868

Disease: autosomal dominant nonsyndromic deafness 33
An autosomal dominant nonsyndromic deafness that has material basis in variation in the chromosome region 13q34.
Identifier: DOID:0110562
Synonyms: autosomal dominant deafness 33; DFNA33
Parent terms: is a autosomal dominant nonsyndromic deafness
